Cell type: Dendritic cell, Undefined
Species: Homo sapiens
Database: CellMarker 2.0
Cell Ontology: CL:0000451
Papers: Suppressive effect of aqueous humor on lipopolysaccharide-induced dendritic cell maturation. Japanese journal of ophthalmology 2011 (PMID 21773750) | Cell surface profiling using high-throughput flow cytometry: a platform for biomarker discovery and analysis of cellular heterogeneity. PloS one 2014 (PMID 25170899) | The hematopoietic cell-specific transcription factor PU.1 is critical for expression of CD11c. International immunology 2017 (PMID 28338898) | A cellular census of human lungs identifies novel cell states in health and in asthma. Nature medicine 2019 (PMID 31209336) | The CD83 Molecule - An Important Immune Checkpoint. Frontiers in immunology 2020 (PMID 32362900) | Lupus Susceptibility Region Containing CDKN1B rs34330 Mechanistically Influences Expression and Function of Multiple Target Genes, Also Linked to Proliferation and Apoptosis. Arthritis & rheumatology (Hoboken, N.J.) 2021 (PMID 33982894) | Single-cell analysis of COVID-19, sepsis, and HIV infection reveals hyperinflammatory and immunosuppressive signatures in monocytes. Cell reports 2021 (PMID 34587478) | ALK-positive histiocytosis: a new clinicopathologic spectrum highlighting neurologic involvement and responses to ALK inhibition. Blood 2021 (PMID 34727172)
Tissue: Undefined
Condition: normal

Marker genes (37):
- Clusterin: company (PMID )
- IRF8 (interferon regulatory factor 8): company (PMID )
- IL-12: company (PMID )
- PTPRC (protein tyrosine phosphatase receptor type C): reported as B220, CD45; company (PMID )
- CD83 (CD83 molecule): company (PMID ); review (PMID 32362900)
- IRF7 (interferon regulatory factor 7): company (PMID )
- HLA-DR: company (PMID )
- CR2 (complement C3d receptor 2): reported as CD21; company (PMID )
- CD86 (CD86 molecule): company (PMID ); experiment (PMID 21773750)
- ITGAX (integrin subunit alpha X): company (PMID ); experiment (PMID 28338898)
- TLR7 (toll like receptor 7): company (PMID )
- S100A1 (S100 calcium binding protein A1): reported as S100; experiment (PMID 34727172)
- CD1A (CD1a molecule): company (PMID )
- CST3 (cystatin C): experiment (PMID 34587478)
- CLEC4C (C-type lectin domain family 4 member C): reported as BDCA2; company (PMID )
- CD1B (CD1b molecule): company (PMID )
- ADAM19 (ADAM metallopeptidase domain 19): reported as MADDAM; company (PMID )
- FCER1A (Fc epsilon receptor Ia): experiment (PMID 34587478)
- MHC class II: company (PMID ); experiment (PMID 21773750)
- ITGAM (integrin subunit alpha M): company (PMID )
- TLR9 (toll like receptor 9): company (PMID )
- LYZ (lysozyme): experiment (PMID 34587478)
- LAMP3 (lysosome associated membrane protein 3): reported as DCLAMP; company (PMID )
- TYROBP (transmembrane immune signaling adaptor TYROBP): experiment (PMID 34587478)
- CD33 (CD33 molecule): company (PMID )
- CD209 (CD209 molecule): company (PMID )
- ANPEP (alanyl aminopeptidase, membrane): reported as CD13; company (PMID )
- CD80 (CD80 molecule): company (PMID ); experiment (PMID 21773750)
- CD14 (CD14 molecule): company (PMID )
- CD302 (CD302 molecule): company (PMID )
- HLA-DRA (major histocompatibility complex, class II, DR alpha): experiment (PMID 31209336)
- CD1C (CD1c molecule): experiment (PMID 31209336, 35314812)
- IRF1 (interferon regulatory factor 1): experiment (PMID 33982894)
- IL6 (interleukin 6): reported as IL-6; company (PMID )
- CLIP1 (CAP-Gly domain containing linker protein 1): reported as CLIP-170; company (PMID )
- SLAMF1 (signaling lymphocytic activation molecule family member 1): reported as CD150; experiment (PMID 25170899)
- TNF (tumor necrosis factor): reported as TNF-alpha; company (PMID )
